microRNA set: RN7SKP63
Species: Homo sapiens
Database: miEAA, NPInter mature

microRNAs (16):
hsa-miR-129-2-3p, hsa-miR-129-5p, hsa-miR-185-3p, hsa-miR-190a-5p, hsa-miR-190b-5p, hsa-miR-219a-5p, hsa-miR-296-3p, hsa-miR-331-3p, hsa-miR-339-5p, hsa-miR-4306, hsa-miR-4644, hsa-miR-491-3p, hsa-miR-532-3p, hsa-miR-7-2-3p, hsa-miR-760, hsa-miR-874-3p
